microRNA set: Smim17
Species: Mus musculus
Database: miEAA, miRTarBase mature

microRNAs (3):
mmu-miR-24-3p mmu-miR-673-5p mmu-miR-3106-5p
